Organism: Homo sapiens
Source: Enrichr library CellMarker 2024
Set type: marker genes of a cell type
Resource: http://bio-bigdata.hrbmu.edu.cn/CellMarker/

Genes (9):
- DCX (doublecortin)
- EFNB2 (ephrin B2)
- FZD3 (frizzled class receptor 3)
- GPM6A (glycoprotein M6A)
- GPM6B (glycoprotein M6B)
- ISLR2 (immunoglobulin superfamily containing leucine rich repeat 2)
- NEUROG2 (neurogenin 2)
- RTN4 (reticulon 4)
- RUFY3 (RUN and FYVE domain containing 3)

Gene set: Neurogenic Retinal Progenitor Cell Retina Human
